Organism: Homo sapiens
Source: Gene Ontology annotations
Aspect: biological process
Evidence codes: IDA direct assay; ISS sequence or structural similarity

Genes annotated directly (2):
- MIR223 (microRNA 223): involved in, ISS (occurs in bone marrow)
- QKI (QKI, KH domain containing RNA binding): involved in, IDA PMID:27029405

Further genes annotated to more specific terms (22):
- TAOK3 (TAO kinase 3)
- CALCA (calcitonin related polypeptide alpha)
- ADIPOQ (adiponectin, C1Q and collagen domain containing)
- LIF (LIF interleukin 6 family cytokine)
- TGFB1 (transforming growth factor beta 1)
- HSF1 (heat shock transcription factor 1)
- CSF1 (colony stimulating factor 1)
- CASP8 (caspase 8)
- MIR486-1 (microRNA 486-1)
- PF4 (platelet factor 4)
- HCLS1 (hematopoietic cell-specific Lyn substrate 1)
- FADD (Fas associated via death domain)
- PRKCA (protein kinase C alpha)
- INHBA (inhibin subunit beta A)
- C1QC (complement C1q C chain)
- RIPK1 (receptor interacting serine/threonine kinase 1)
- TRIB1 (tribbles pseudokinase 1)
- MIR145 (microRNA 145)
- INHA (inhibin subunit alpha)
- IL34 (interleukin 34)
- ID2 (inhibitor of DNA binding 2)
- PTPN2 (protein tyrosine phosphatase non-receptor type 2)

GO term: regulation of macrophage differentiation
Any process that modulates the frequency, rate or extent of macrophage differentiation.
Identifier: GO:0045649
Parent terms: is a regulation of myeloid leukocyte differentiation
Regulates: regulates macrophage differentiation
Child terms with annotated genes: regulation of microglia differentiation (1); negative regulation of macrophage differentiation (8); positive regulation of macrophage differentiation (15)
